microRNA set: TP53
Species: Homo sapiens
Database: miEAA, NPInter mature

microRNAs (47):
hsa-miR-1207-3p, hsa-miR-1224-3p, hsa-miR-1228-3p, hsa-miR-1237-3p, hsa-miR-1275, hsa-miR-1291, hsa-miR-149-3p, hsa-miR-150-3p, hsa-miR-151a-3p, hsa-miR-181a-2-3p, hsa-miR-1825, hsa-miR-185-3p, hsa-miR-1909-3p, hsa-miR-194-3p, hsa-miR-1972, hsa-miR-21-3p, hsa-miR-2110, hsa-miR-2276-3p, hsa-miR-27a-3p, hsa-miR-27b-3p, hsa-miR-296-3p, hsa-miR-3065-3p, hsa-miR-30b-3p, hsa-miR-3182, hsa-miR-320e,
hsa-miR-324-3p, hsa-miR-330-3p, hsa-miR-3529-5p, hsa-miR-379-3p, hsa-miR-4252, hsa-miR-4270, hsa-miR-4306, hsa-miR-4458, hsa-miR-4500, hsa-miR-454-3p, hsa-miR-485-3p, hsa-miR-491-3p, hsa-miR-508-3p, hsa-miR-545-3p, hsa-miR-548d-3p, hsa-miR-551b-3p, hsa-miR-608, hsa-miR-622, hsa-miR-652-3p, hsa-miR-658, hsa-miR-765, hsa-miR-98-5p
